Organism: Homo sapiens
Source: miEAA, miRPathDB GO Biological process mature

microRNAs (10):
hsa-miR-133b hsa-miR-153-3p hsa-miR-196b-5p hsa-miR-30a-3p hsa-miR-34a-5p hsa-miR-34c-5p hsa-miR-425-3p hsa-miR-449a hsa-miR-452-5p hsa-miR-548ac

microRNA set: positive regulation of microtubule polymerization
